TG(20:3(5Z,8Z,11Z)/20:5(5Z,8Z,11Z,14Z,17Z)/18:4(6Z,9Z,12Z,15Z))
Homo sapiens, Harmonizome dataset HMDB Metabolites of Enzymes

Link: http://www.hmdb.ca/metabolites/HMDB51349
Set type: metabolite
Association: protein-metabolite associations by manual literature curation
Measurement: association by literature curation

Genes (34):
APOA1, MOGAT1, PNLIP, CD36, LIPA, PNPLA4, MOGAT2, CEL, PNLIPRP1, MTTP, APOE, PNLIPRP2, APOC3, CES1, PNPLA3, MOGAT3, CPT1A, APOA5, SLC27A1, LIPF, LPL, CETP, APOB, P4HB, LIPC,
CPT2, DGAT1, LIPE, LIPG, MGLL, DGAT2, APOA4, CPT1B, PLB1
